GO term: actin filament organization
Species: Saccharomyces cerevisiae S288C
Database: Gene Ontology annotations
Description: A process that is carried out at the cellular level which results in the assembly, arrangement of constituent parts, or disassembly of cytoskeletal structures comprising actin filaments. Includes processes that control the spatial distribution of actin filaments, such as organizing filaments into meshworks, bundles, or other structures, as by cross-linking.
Identifier: GO:0007015
Synonyms: actin filament organisation
Parent terms: is a supramolecular fiber organization; part of actin cytoskeleton organization
Child terms with annotated genes: actin polymerization or depolymerization (7); actin nucleation (13); actin filament network formation (1); actin filament bundle organization (20); actomyosin contractile ring assembly actin filament organization (1)
Aspect: biological process
Evidence codes: IBA biological aspect of ancestor; IDA direct assay; IEA electronic annotation; IGI genetic interaction; IMP mutant phenotype; IPI physical interaction; ISS sequence or structural similarity; TAS traceable author statement

Genes annotated directly (26):
- ARK1 (serine/threonine protein kinase ARK1): involved in, IMP PMID:10087264; IBA
- BOI1 (Boi1p): involved in, IGI with BOI2 PMID:31964708; IEA
- BOI2 (Boi2p): involved in, IGI with BOI1 PMID:31964708; IEA
- BZZ1 (Bzz1p): involved in, IPI with LAS17 PMID:12391157
- COF1 (cofilin): involved in, IDA PMID:16569665; IMP PMID:16569665; IMP PMID:17875745
- CRN1 (coronin): involved in, IMP PMID:9885246; IPI with ACT1 PMID:9885246; IBA
- END3 (End3p): involved in, IEA
- ENT1 (epsin): involved in, IMP PMID:10449404; IBA; IEA
- ENT2 (epsin): involved in, IMP PMID:10449404; IBA; IEA
- ENT4 (Ent4p): involved in, IBA; ISS PMID:10449404
- GCS1 (GTPase-activating protein GCS1): involved in, IMP (part of mitotic cell cycle) PMID:10069805
- LAS17 (actin-binding protein LAS17): involved in, IDA PMID:9214384
- LSB5 (Lsb5p): involved in, IPI with LAS17 PMID:10512884; IEA; IBA
- PBS2 (mitogen-activated protein kinase kinase PBS2): involved in, IMP PMID:7941729
- RDI1 (Rdi1p): involved in, IDA PMID:9242378; IMP PMID:9242378
- RGA1 (GTPase-activating protein RGA1): involved in, IMP PMID:8657111
- RHO2 (Rho family GTPase RHO2): involved in, TAS PMID:9891811; IBA
- RVS161 (amphiphysin-like protein RVS161): involved in, IEA
- SAC6 (fimbrin): involved in, IMP PMID:8522605
- SCP1 (Scp1p): involved in, IDA PMID:12857851; IBA
- SIW14 (putative tyrosine protein phosphatase SIW14): involved in, IMP PMID:15020461
- SLA2 (Sla2p): involved in, IMP PMID:10397764; IBA
- SRV2 (adenylate cyclase-binding protein): involved in, IDA PMID:19201756; IMP PMID:19201756; IBA; IEA
- TPM1 (tropomyosin TPM1): involved in, IMP (part of cellular hyperosmotic response) PMID:17237521; IMP PMID:2649250; IMP PMID:7844152; IBA
- TWF1 (twinfilin TWF1): involved in, IDA PMID:16569665; IMP PMID:16569665
- WHI2 (Whi2p): involved in, IMP PMID:15020461

Genes annotated directly: involved in, IBA (14):
RHO1 LMO1 PRK1 ENT5 AKL1 MYO5 RHO5 RHO4 CDC42 RHO3 MYO2 MYO4 TPM2 MYO3

Further genes annotated to more specific terms (27):
ARC19 ARC35 BNR1 ARC18 VPS1 YSC84 BNI5 SLM1 AIP1 MSB4 ARC40 ARP2 MSB3 SLM2 TEF1 RAX2 ARP3 MYO1 HOF1 BIL1 BUD6 ARF3 TEF2 AIP5 IQG1
ARC15 BNI1
